GO term: uroporphyrinogen III metabolic process
Species: Rattus norvegicus
Database: Gene Ontology annotations
Description: The chemical reactions and pathways involving uroporphyrinogen III, a precursor for synthesis of vitamin B12, chlorophyll, and heme in organisms that produce these compounds.
Identifier: GO:0046502
Synonyms: uroporphyrinogen III metabolism
Parent terms: is a porphyrin-containing compound metabolic process; is a carboxylic acid metabolic process
Child terms with annotated genes: uroporphyrinogen III biosynthetic process (1)
Aspect: biological process
Evidence codes: IDA direct assay

Genes annotated directly (1):
- Urod (uroporphyrinogen decarboxylase): involved in, IDA PMID:15736160

Further genes annotated to more specific terms (1):
Uros
